Transcription factor: ZMYM2 (zinc finger MYM-type containing 2)
Species: Homo sapiens
Database: TransmiR v3, ChIP-seq

Level 1: binding at a predicted promoter (16):
hsa-mir-12136, hsa-mir-1229, hsa-mir-26b, hsa-mir-3180-4, hsa-mir-4437, hsa-mir-4747, hsa-mir-4756, hsa-mir-4757, hsa-mir-4761, hsa-mir-544b, hsa-mir-626, hsa-mir-6772, hsa-mir-6825, hsa-mir-7-3, hsa-mir-7109, hsa-mir-7976

Level 2: binding at a promoter supported by high-throughput data (11):
hsa-mir-1303 hsa-mir-2909 hsa-mir-30b hsa-mir-30d hsa-mir-4306 hsa-mir-4485 hsa-mir-4744 hsa-mir-5000 hsa-mir-6511b-2 hsa-mir-6766 hsa-mir-6866
